# Glycogenosis, Type IA. Von Gierke Disease

Organism: Homo sapiens
Source: SMPDB, Enrichment Map gene sets

Genes (18):
ALDOA, ENO1, FBP1, G6PC1, GALM, GAPDH, GPI, HK2, MDH2, MPC1, PANK4, PCK1, PGAM1, PGAM2, PGM1, SLC25A11, SLC2A2, TPI1

Identifier: SMP0120864
